Compound: Agroclavine
Species: Homo sapiens
Database: DSigDB
Evidence: PubChem bioassay activity

Targets (20):
- BCL2L1 (BCL2 like 1)
- CHRM4 (cholinergic receptor muscarinic 4)
- CYP1A2 (cytochrome P450 family 1 subfamily A member 2)
- CYP2D6 (cytochrome P450 family 2 subfamily D member 6 (gene/pseudogene)): Potency 1.9953 uM
- DRD1 (dopamine receptor D1)
- DRD2 (dopamine receptor D2)
- DRD3 (dopamine receptor D3): Potency 0.0891 uM
- EHMT2 (euchromatic histone lysine methyltransferase 2): Potency 44.6684 uM
- HTR5A (5-hydroxytryptamine receptor 5A)
- KEAP1 (kelch like ECH associated protein 1): AC50_uM 38.41 uM
- MAPT (microtubule associated protein tau): Potency 15.8489 uM
- MCL1 (MCL1 apoptosis regulator, BCL2 family member)
- NFE2L2 (NFE2 like bZIP transcription factor 2): AC50_uM 38.41 uM
- OPRM1 (opioid receptor mu 1)
- PREPL (prolyl endopeptidase like)
- PRMT1 (protein arginine methyltransferase 1)
- TNNC1 (troponin C1, slow skeletal and cardiac type)
- TNNI3 (troponin I3, cardiac type)
- TNNT2 (troponin T2, cardiac type)
- VDR (vitamin D receptor): Potency 50.1187 uM
